neonatal lethal pontocerebellar hypoplasia, hypotonia, and respiratory insufficiency syndrome
Homo sapiens, Alliance of Genome Resources disease annotations

A syndrome that is characterized in infants showing respiratory insufficiency and almost no spontaneous movement at birth, usually requiring mechanical ventilation and admission to the neonatal intensive care unit and that has material basis in compound heterozygous mutation in the ATAD3A gene on chromosome 1p36.33.

Identifier: DOID:0081396
Synonyms: PHRINL; PHRINL syndrome
Parent terms: is a autosomal recessive disease; is a pontocerebellar hypoplasia; is a respiratory failure; is a syndrome; is a Muscle Hypotonia
Evidence codes: IAGP association of genotype and phenotype

Associated genes (1):
- ATAD3A (ATPase family AAA domain containing 3A): implicated, IAGP
